Organism: Mus musculus
Source: miEAA, miRPathDB GO Molecular function mature

microRNAs (7):
mmu-miR-200a-3p mmu-miR-448-3p mmu-miR-669i mmu-miR-878-3p mmu-miR-615-5p mmu-miR-141-3p mmu-miR-669j

microRNA set: mannose binding
